Organism: Homo sapiens
Source: Harmonizome dataset HPO Gene-Disease Associations
Set type: phenotype
Association: gene-phenotype associations by mapping disease genes to disease phenotypes
Measurement: association by data aggregation

Genes (35):
- RUNX1 (RUNX family transcription factor 1)
- TSC1 (TSC complex subunit 1)
- CDKN2A (cyclin dependent kinase inhibitor 2A)
- TSC2 (TSC complex subunit 2)
- PTCH1 (patched 1)
- MSH6 (mutS homolog 6)
- RET (ret proto-oncogene)
- PHOX2B (paired like homeobox 2B)
- PMS2 (PMS1 homolog 2, mismatch repair system component)
- GPC4 (glypican 4)
- SDHB (succinate dehydrogenase complex iron sulfur subunit B)
- NBN (nibrin)
- RAF1 (Raf-1 proto-oncogene, serine/threonine kinase)
- ERBB2 (erb-b2 receptor tyrosine kinase 2)
- EDN3 (endothelin 3)
- MLH1 (mutL homolog 1)
- APC (APC regulator of Wnt signaling pathway)
- PTPN11 (protein tyrosine phosphatase non-receptor type 11)
- ASCL1 (achaete-scute family bHLH transcription factor 1)
- RB1 (RB transcriptional corepressor 1)
- KCNAB2 (potassium voltage-gated channel subfamily A regulatory beta subunit 2)
- PRDM16 (PR/SET domain 16)
- SKI (SKI proto-oncogene)
- GABRD (gamma-aminobutyric acid type A receptor subunit delta)
- GDNF (glial cell derived neurotrophic factor)
- BDNF (brain derived neurotrophic factor)
- NF1 (neurofibromin 1)
- CHEK2 (checkpoint kinase 2)
- NME1 (NME/NM23 nucleoside diphosphate kinase 1)
- TP53 (tumor protein p53)
- PALB2 (partner and localizer of BRCA2)
- NF2 (NF2, moesin-ezrin-radixin like (MERLIN) tumor suppressor)
- MSH2 (mutS homolog 2)
- GPC3 (glypican 3)
- BRAF (B-Raf proto-oncogene, serine/threonine kinase)

Set: neuroepithelial neoplasm
A neoplasm composed of neural epithelium, not necessarily a neoplasm located in the neural epithelium or neuroepithelium. (Human Phenotype Ontology, HP_0030063)
Link: http://compbio.charite.de/hpoweb/showterm?id=HP:0030063
